Organism: Danio rerio
Source: Gene Ontology annotations
Aspect: biological process
Evidence codes: IBA biological aspect of ancestor

Genes annotated directly (2):
- nlgn3a (neuroligin 3a): involved in, IBA
- nlgn3b (neuroligin 3b): involved in, IBA

GO term: postsynaptic membrane assembly
The aggregation, arrangement and bonding together of a set of components to form a postsynaptic membrane, a specialized area of membrane facing the presynaptic membrane on the tip of the nerve ending and separated from it by a minute cleft (the synaptic cleft).
Identifier: GO:0097104
Synonyms: post-synaptic membrane assembly
Parent terms: is a postsynaptic membrane organization; is a membrane assembly; part of postsynapse assembly
